hereditary spastic paraplegia 9B
Rattus norvegicus, Alliance of Genome Resources disease annotations

A hereditary spastic paraplegia that has material basis in autosomal recessive homozygous or compound heterozygous mutation in the ALDH18A1 gene on chromosome 10q24.

Identifier: DOID:0110825
Synonyms: autosomal recessive complex spastic paraplegia type 9B; autosomal recessive spastic paraplegia 9B; SPG9B
Parent terms: is a autosomal recessive disease; is a hereditary spastic paraplegia
Evidence codes: IEA electronic annotation

Associated genes (1):
- Aldh18a1 (aldehyde dehydrogenase 18 family, member A1): implicated via orthology, IEA based on ALDH18A1 (Hsa)
